post-embryonic development
Drosophila melanogaster, Gene Ontology annotations

The process whose specific outcome is the progression of the organism over time, from the completion of embryonic development to the mature structure. See embryonic development.

Identifier: GO:0009791
Parent terms: is a multicellular organismal process; part of multicellular organism development
Child terms with annotated genes: larval development (164); instar larval or pupal development (548); post-embryonic animal morphogenesis (465); post-embryonic hemopoiesis (25)
Aspect: biological process
Further genes annotated only to more specific terms: 606
Evidence codes: IBA biological aspect of ancestor; IEA electronic annotation; IMP mutant phenotype

Genes annotated directly (6):
- cas (castor): involved in, IMP PMID:11335107
- Fer1HCH (Ferritin 1 heavy chain homologue): involved in, IMP PMID:20628369
- CG33098 (uncharacterized protein): involved in, IBA
- CG15387 (uncharacterized protein): involved in, IBA
- Mlc2 (Myosin light chain 2): involved in, IBA
- sqh (spaghetti squash): involved in, IBA; IEA

Genes annotated directly: involved in, IEA (23):
slpr, babo, Med, wnd, Pak, Tak1, toe, reb, Poxn, toy, Poxm, put, pll, Raf, sv, CG13775, salm, exp, ey, Takl1, eyg, Dad, sax
